Organism: Danio rerio
Source: ZFIN single-gene phenotypes, by affected structure or process
Aspect: biological process

Genes whose perturbation gives this phenotype (26):
- dzip1 (DAZ interacting zinc finger protein 1): (process quality) dzip1<fo10a/fo10a> ZDB-PUB-100223-30; (process quality) dzip1<fo10a/+>; dzip1<tm79a/+> ZDB-PUB-100223-30; (process quality) dzip1<tm79a/tm79a> ZDB-PUB-100223-30
- s1pr1 (sphingosine-1-phosphate receptor 1): (disrupted) y1Tg + MO2-s1pr1 ZDB-PUB-120907-16
- etsrp (ETS1-related protein): (disrupted) s843Tg + MO1-etsrp + MO2-etsrp ZDB-PUB-130211-6; (disrupted) zf346Tg + MO1-etsrp + MO2-etsrp ZDB-PUB-130211-6
- elmo1 (engulfment and cell motility 1 (ced-12 homolog, C. elegans)): (disrupted) y1Tg + MO2-elmo1 ZDB-PUB-100518-16; (disrupted) AB + MO2-elmo1 ZDB-PUB-100518-16
- ftr82 (finTRIM family, member 82): (decreased process quality) la116Tg + MO2-ftr82 ZDB-PUB-170119-3
- flt4 (fms related receptor tyrosine kinase 4): (disrupted) y1Tg + MO3-flt4 ZDB-PUB-091120-46
- aggf1 (angiogenic factor with G-patch and FHA domains 1): (disrupted) AB + CRISPR2-aggf1 ZDB-PUB-250305-9
- tspan18a (tetraspanin 18a): (delayed) y1Tg + MO1-tspan18a (TU) ZDB-PUB-200724-5; (delayed) y1Tg + MO2-tspan18a (TU) ZDB-PUB-200724-5
- nrarpa (NOTCH regulated ankyrin repeat protein a): (disrupted) y1Tg + MO1-nrarpa ZDB-PUB-090123-14
- arhgef7b (Rho guanine nucleotide exchange factor 7b): (arrested) arhgef7b<m292/m292>; la116Tg ZDB-PUB-070629-9
- pank2 (pantothenate kinase 2): (disrupted) sd2Tg; y1Tg + MO1-pank2 ZDB-PUB-151019-5
- birc5a (baculoviral IAP repeat containing 5a): (delayed) y1Tg + MO1-birc5a ZDB-PUB-090330-14; (disrupted) y1Tg + MO1-birc5a + MO2-birc5a ZDB-PUB-070523-24
- vegfc (vascular endothelial growth factor c): (disrupted) y1Tg + MO1-vegfc ZDB-PUB-091120-46
- unc5b (unc-5 netrin receptor B): (disrupted) WT + MO2-unc5b ZDB-PUB-080226-21; (disrupted) WT + MO1-unc5b ZDB-PUB-080226-21
- nrarpb (NOTCH regulated ankyrin repeat protein b): (disrupted) y1Tg + MO1-nrarpb ZDB-PUB-090123-14
- dll4 (delta like canonical Notch ligand 4): (disrupted) WT + MO1-dll4 ZDB-PUB-130710-119; (disrupted) hu4624Tg + MO4-dll4 ZDB-PUB-091120-46
- etv5a (ETS variant transcription factor 5a): (disrupted) y1Tg + MO6-etv5a ZDB-PUB-131112-9; (disrupted) y1Tg + MO5-etv5a ZDB-PUB-131112-9
- cxxc1b (CXXC finger protein 1b): (disrupted) y1Tg + MO1-cxxc1b ZDB-PUB-061020-25
- ciao3 (cytosolic iron-sulfur assembly component 3): (hypertrophic growth) narfl<ihb379/ihb379>; y1Tg ZDB-PUB-191106-7; (hypertrophic growth) narfl<ihb166/ihb166>; y1Tg ZDB-PUB-191106-7; (hypertrophic growth) narfl<ihb166/ihb166> ZDB-PUB-191106-7; 1 more
- tbx20 (T-box transcription factor 20): (disrupted) AB + MO1-tbx20 ZDB-PUB-021105-11
- sox32 (SRY-box transcription factor 32): (disrupted) sox32<ta56/ta56> ZDB-PUB-991102-11
- csf1ra (colony stimulating factor 1 receptor, a): (disrupted) csf1ra<j4blue/j4blue>; zf305Tg ZDB-PUB-111019-5
- mios (missing oocyte, meiosis regulator, homolog (Drosophila)): (process quality) TL + MO3-mios ZDB-PUB-210112-2; (process quality) TL + MO2-mios ZDB-PUB-210112-2
- gbf1 (golgi brefeldin A resistant guanine nucleotide exchange factor 1): (decreased process quality) gbf1<tsu3994/tsu3994>; y1Tg ZDB-PUB-161224-23; (decreased process quality) gbf1<tsu3994/+>; gbf1<tsucd7/+> ZDB-PUB-161224-23; (decreased process quality) gbf1<tsu3994/+>; gbf1<tsuci20/+> ZDB-PUB-161224-23; 3 more
- fbn3 (fibrillin 3): (disrupted) fbn3<gw1/gw1>; y1Tg ZDB-PUB-081001-6; (disrupted) fbn3<gw1/gw1> (AB) ZDB-PUB-081001-6; (disrupted) fbn3<gw1/+> (AB) ZDB-PUB-081001-6
- lclat1 (lysocardiolipin acyltransferase 1): (disrupted) WT + MO3-lclat1 ZDB-PUB-080414-6; (disrupted) la781Tg + MO3-lclat1 ZDB-PUB-080414-6; (disrupted) zf528Tg + MO3-lclat1 ZDB-PUB-080414-6

Further genes annotated to more specific terms (207):
ackr3b, adcyap1r1a, adgrg6, adnp2a, amot, amotl2a, amotl2b, angpt1, angpt2b, ano6, ap1g1, ap1g2, apela, aplnra, aplnrb, apoba, appb, arfgef2, bmper, bmpr2a, bmpr2b, brcc3, calcrla, cald1b, cavin2a,
ccm2, ccm2l, cd93, cdh5, cds1, cds2, chd7, clec14a, col4a1, cpn, cxcl12b, cxcr4a, cxxc5a, dab2, dlc, dre-mir-30b, dre-mir-30c, dre-mir-462, dre-mir-731, drosha, e2f7, e2f8, ecscr, efnb2a, egfl6,
eif3i, enpp2, ep300a, ephb4a, ezh1, f11r.1, fbxw7, fermt2, flt1, fmnl3, foxc1b, foxf1, gas6, gata2a, gli2a, gna13b, gtpbp1l, hapln1b, hey2, hif1an, hoxd4a, hsd17b4, hspa12b, hspg2, igf2a,
igf2b, igfbp7, int, iqsec1a, iqsec1b, isl2a, ism1, itga2b, itgb1a, itgb1b, jam2a, kdr, kdrl, kras, krit1, lmln, lmo2, mb, mcamb, meis1b, metap2b, mib1, mir125a-1, mir17a-1, mir2188,
mir30a, mir30d, mir30e-2, msna, mtmr8, mts, mttp, myh9a, myo6a, nme2b.1, nostrin, notch1a, notch1b, noto, nova2, npas4l, nr2f1b, nrp1a, nrxn1a, ntn1a, ntn4, nus1, oxt, oxtra, pald1b,
pappa2, pdcl3, phkg1a, piezo1, plaub, plcg1, pld1a, plekhg5a, plekhg5b, plk2b, plxna1b, plxnb2a.1, plxnd1, pnn, prkd1, prok2, prokr1a, psn, pth1r, ptprbl, ptprja, ptprjb.1, qad, rab13, rapgef1a,
rasip1, rbm24a, rcan1a, rnf213a, rps29, rspo1, rtn4a, ryk, sars1, sdf4, sec14l8, sema3ab, sema3d, sema3e, sestd1, si:ch211-185a18.2, slc2a1a, slc2a1b, slc39a5, smad9, smo, snord118a, sulf1, syf2, syk,
tars1, tbx16, tbx6, tbxta, tek, tinagl1, tm4sf1, tnfrsf19, tnfrsf1b, tnfrsf21, tnnt2a, tp53, trpc1, tspan18b, tspan5b, twsg1b, ube3d, ubiad1, unc45a, uqcrb, utp15, vap, vegfaa, vegfab, vhl,
wars2, wdr43, wnk1a, wnk1b, wnt2bb, wnt5b, zap70

Phenotype: blood vessel development
The process whose specific outcome is the progression of a blood vessel over time, from its formation to the mature structure. The blood vessel is the vasculature carrying blood.
Identifier: GO:0001568
Parent terms: is a animal gross anatomical part developmental process; part of vasculature development
Child terms with annotated genes: angioblast cell differentiation (1); blood vessel morphogenesis (220); blood vessel endothelial cell differentiation (1); artery development (16); venous blood vessel development (9); coronary vasculature development (1); glomerulus vasculature development (1)
